# GPI anchor metabolic process (GO:0006505)

Organism: Homo sapiens
Source: miEAA, GO Annotations indirect mature

microRNAs (72):
hsa-miR-219b-3p hsa-miR-377-5p hsa-miR-940 hsa-miR-181b-5p hsa-miR-1827 hsa-miR-485-5p hsa-miR-181a-5p hsa-miR-4662a-5p hsa-miR-7160-5p hsa-miR-665 hsa-miR-6499-3p hsa-miR-758-5p hsa-miR-4722-5p hsa-miR-1908-5p hsa-miR-558 hsa-miR-374b-5p hsa-miR-218-2-3p hsa-miR-5692b hsa-miR-6884-5p hsa-miR-340-3p hsa-miR-6827-3p hsa-miR-6808-5p hsa-miR-590-3p hsa-miR-584-5p hsa-miR-141-3p
hsa-miR-4433a-3p hsa-miR-3929 hsa-miR-7847-3p hsa-miR-369-3p hsa-miR-6771-3p hsa-miR-4695-5p hsa-miR-3689d hsa-miR-335-5p hsa-miR-769-5p hsa-miR-3160-3p hsa-miR-3672 hsa-miR-6849-3p hsa-miR-200a-3p hsa-miR-6134 hsa-miR-181d-5p hsa-miR-6864-3p hsa-miR-181c-5p hsa-miR-374a-5p hsa-miR-4768-3p hsa-miR-3163 hsa-miR-575 hsa-miR-3934-5p hsa-miR-4487 hsa-miR-514b-5p hsa-miR-4684-5p
hsa-miR-4738-3p hsa-miR-6787-5p hsa-miR-5583-3p hsa-miR-513c-5p hsa-miR-302f hsa-miR-455-3p hsa-miR-663a hsa-miR-6799-5p hsa-miR-5692c hsa-miR-4649-3p hsa-miR-6880-5p hsa-miR-6128 hsa-miR-548c-3p hsa-miR-4311 hsa-miR-6893-5p hsa-miR-6086 hsa-miR-4478 hsa-miR-4786-5p hsa-miR-6516-5p hsa-miR-4676-5p hsa-miR-1247-3p hsa-miR-6851-5p
